Organism: Homo sapiens
Source: Enrichr library DisGeNET
Set type: genes associated with a disease
Resource: https://www.disgenet.org

Genes (10):
- SESN2 (sestrin 2)
- POMC (proopiomelanocortin)
- BTK (Bruton tyrosine kinase)
- CFTR (CF transmembrane conductance regulator)
- SELENON (selenoprotein N)
- CHRNB4 (cholinergic receptor nicotinic beta 4 subunit)
- CHRNA3 (cholinergic receptor nicotinic alpha 3 subunit)
- FLNA (filamin A)
- NOS3 (nitric oxide synthase 3)
- CHRNA5 (cholinergic receptor nicotinic alpha 5 subunit)

Gene list: Cor pulmonale
